Organism: Bos taurus
Source: Gene Ontology annotations
Aspect: biological process
Evidence codes: IBA biological aspect of ancestor; IEA electronic annotation; ISS sequence or structural similarity

Genes annotated directly (4):
- LY96 (lymphocyte antigen 96): involved in, ISS; IBA
- NR4A1 (nuclear receptor subfamily 4 group A member 1): involved in, ISS
- SCARB1 (scavenger receptor class B member 1): involved in, IEA
- TLR4 (toll like receptor 4): involved in, ISS; IBA

GO term: detection of lipopolysaccharide
The series of events in which a lipopolysaccharide stimulus is received by a cell and converted into a molecular signal. Lipopolysaccharide is a major component of the cell wall of gram-negative bacteria.
Identifier: GO:0032497
Synonyms: detection of LPS
Parent terms: is a detection of molecule of bacterial origin; is a response to lipopolysaccharide
